Gene set: regulation of dendrite development (GO:0050773)
Species: Caenorhabditis elegans
Database: WormEnrichr library Coexpression Predicted GO Biological Process 2018
Set type: genes predicted for the term from their co-expression with genes already linked to it

Genes (126):
unc-73, lin-17, unc-115, tbc-17, bug-1, mapk-15, unc-14, vab-19, gcy-12, slo-1, apa-2, tom-1, tax-6, exc-7, hif-1, ikb-1, unc-82, aex-3, acy-1, syd-1, egl-10, tub-2, vab-10, pat-2, mrp-6,
unc-79, tln-1, plx-2, smg-1, deb-1, gbf-1, hlb-1, sma-1, hecd-1, ptp-3, F10G7.10, klc-2, lin-14, nid-1, glo-4, unc-36, magi-1, kcc-2, cdh-3, mca-3, rpm-1, dre-1, uso-1, unc-16, unc-2,
lrp-2, shn-1, zfh-2, dys-1, egl-30, mig-6, acy-3, lad-2, lin-2, cfi-1, uig-1, unc-13, dep-1, lpd-3, unc-70, unc-44, plc-1, egl-44, gid-2, par-1, unc-83, kin-29, lrk-1, fmi-1, sma-9,
zoo-1, pezo-1, gon-2, jac-1, frm-1, mrp-1, rbc-1, unc-53, unc-33, F54D1.6, F43B10.1, ajm-1, pac-1, lrp-1, cpna-5, jnk-1, mlk-1, agef-1, jph-1, blmp-1, egl-15, B0198.3, egl-19, tpa-1, gon-1,
pad-1, che-3, sup-37, ten-1, unc-104, sel-2, unc-68, fut-8, ncr-1, daf-8, syd-2, emb-9, ssl-1, spc-1, exc-5, set-16, epg-5, syg-2, atgp-1, plx-1, lin-59, rig-6, egl-8, syg-1, hgap-2,
dlk-1
